# EEF1A1

Organism: Homo sapiens
Source: miEAA, NPInter precursor

microRNAs (3):
hsa-mir-421 hsa-mir-30c-1 hsa-mir-1260b
